Organism: Mus musculus
Source: Gene Ontology annotations
Aspect: molecular function
Evidence codes: ISO sequence orthology

Genes annotated directly (1):
- Cbs: enables, ISO (part of selenium compound metabolic process; occurs in cytosol) PMID:6456763

GO term: selenocystathionine beta-synthase activity
Catalysis of the reaction: L-Serine + Selenohomocysteine = L-Selenocystathionine + H2O.
Identifier: GO:0098605
Parent terms: is a hydro-lyase activity
